toxin resistance: decreased (part 6 of 8)
Saccharomyces cerevisiae S288C, Saccharomyces Genome Database phenotype annotations

The level of resistance to toxins, poisonous compounds that are produced by cells or organisms.

Child terms with annotated genes: toxin resistance: decreased (alamethicin F50) (26); toxin resistance: decreased (Ala-Eth) (53); toxin resistance: decreased (trichothecin) (120)

Genes whose perturbation gives this phenotype, continued:
- PCP1: null, classical genetics, Aβ42, increased resistance to Aβ42 toxicity, measured as a decrease in the percentage of dead cells or cel PMID:35373908
- RPS27B (40S ribosomal protein eS27 RPS27B): null, homozygous diploid, competitive growth, MUC7 12-mer RKSYKCLHKRCR; cationic antimicrobial peptide derived from human salivary mucin PMID:19596888; null, homozygous diploid, systematic mutation set, MUC7 12-mer, a derivative of a human cationic antimicrobial  PMID:23208710; null, homozygous diploid, systematic mutation set, cathelicidin KR20, a derivative of a human cationic antimicr PMID:23208710; 2 more
- SEC31: overexpression, systematic mutation set, α-synuclein, overexpression enhances toxicity of α-syn PMID:28131822
- RPP2B: null, systematic mutation set, Aβ42, decreased resistance to the toxicity of Aβ42, a 42 AA aggregate prone proteolytic product of the hum PMID:32054832
- PRP4: conditional, systematic mutation set, permissive temperature (22°C) | Aβ42, decreased resistance to the toxicity of Aβ42, a 42 AA aggregate prone proteolytic product of the hum PMID:32054832
- GPI11: conditional, systematic mutation set, permissive temperature (22°C) | Aβ42, decreased resistance to the toxicity of Aβ42, a 42 AA aggregate prone proteolytic product of the hum PMID:32054832
- ERG24: null, homozygous diploid, systematic mutation set, K. lactis zymocin; complete growth inhibition on exposure to 33% zymocin PMID:19503795
- VPS74: null, systematic mutation set, Aβ42, decreased resistance to the toxicity of Aβ42, a 42 AA aggregate prone proteolytic product of the hum PMID:32054832
- CKS1: conditional, systematic mutation set, permissive temperature (22°C) | Aβ42, decreased resistance to the toxicity of Aβ42, a 42 AA aggregate prone proteolytic product of the hum PMID:32054832
- LCB4: null, systematic mutation set, Aβ42, decreased resistance to the toxicity of Aβ42, a 42 AA aggregate prone proteolytic product of the hum PMID:32054832
- TFA2: conditional, systematic mutation set, permissive temperature (22°C) | Aβ42, decreased resistance to the toxicity of Aβ42, a 42 AA aggregate prone proteolytic product of the hum PMID:32054832
- NOP15: null, heterozygous diploid, systematic mutation set, MUC7 12-mer, a derivative of a human cationic antimicrobial  PMID:23208710; null, heterozygous diploid, systematic mutation set, histatin 12-mer, a derivative of a human cationic antimicrob PMID:23208710; null, heterozygous diploid, systematic mutation set, lactoferricin amino acids 1-11, a derivative of a human cati PMID:23208710
- TOM5: repressible, systematic mutation set, TDP-43; human RNA-binding protein that forms inclusions and aggregates in ALS disease models PMID:23104007; null, homozygous diploid, systematic mutation set, lactoferricin amino acids 1-11, a derivative of a human cati PMID:23208710
- PEX8: null, systematic mutation set, alpha-synuclein PMID:14657499
- YPF1: null, systematic mutation set, alpha-synuclein PMID:14657499
- MSR1 (arginine--tRNA ligase MSR1): null, homozygous diploid, systematic mutation set, K. lactis zymocin; complete growth inhibition on exposure to 66% zymocin PMID:19503795
- MIG1: null, homozygous diploid, systematic mutation set, K. lactis zymocin; complete growth inhibition on exposure to 66% zymocin PMID:19503795
- MSB1 (Msb1p): null, systematic mutation set, HD53Q; Huntingtin protein, exon1 containing 53 polyglutamine repeats PMID:14657499
- PHO2: null, homozygous diploid, systematic mutation set, K. lactis zymocin; complete growth inhibition on exposure to 33% zymocin PMID:19503795
- NPP1: null, systematic mutation set, alpha-synuclein PMID:14657499
- ARC35: conditional, systematic mutation set, permissive temperature (22°C) | Aβ42, decreased resistance to the toxicity of Aβ42, a 42 AA aggregate prone proteolytic product of the hum PMID:32054832
- OSH2: null, classical genetics, alpha-synuclein PMID:21264320
- AIM34: overexpression, systematic mutation set, α-synuclein, overexpression enhances toxicity of α-syn PMID:28131822
- NBP35: null, heterozygous diploid, systematic mutation set, histatin 12-mer, a derivative of a human cationic antimicrob PMID:23208710; conditional, systematic mutation set, permissive temperature (22°C) | Aβ42, decreased resistance to the toxicity of Aβ42, a 42 AA aggregate prone proteolytic product of the hum PMID:32054832
- ARP4: conditional, systematic mutation set, permissive temperature (22°C) | Aβ42, decreased resistance to the toxicity of Aβ42, a 42 AA aggregate prone proteolytic product of the hum PMID:32054832
- PHO85: null, homozygous diploid, systematic mutation set, K. lactis zymocin; complete growth inhibition on exposure to 66% zymocin PMID:19503795
- YLR001C: null, systematic mutation set, α-synuclein, nonessential gene that, when deleted, leads to extreme sensitivity to low levels of α-syn that would PMID:28131822
- ATP10 (Atp10p): null, classical genetics, Aβ42, increased resistance to Aβ42 toxicity, measured as a decrease in the percentage of dead cells or cel PMID:35373908
- MSH1: repressible, systematic mutation set, TDP-43; human RNA-binding protein that forms inclusions and aggregates in ALS disease models PMID:23104007
- HSP150: null, homozygous diploid, systematic mutation set, MUC7 12-mer, a derivative of a human cationic antimicrobial  PMID:23208710; null, homozygous diploid, systematic mutation set, cathelicidin KR20, a derivative of a human cationic antimicr PMID:23208710; null, homozygous diploid, systematic mutation set, histatin 12-mer, a derivative of a human cationic antimicrob PMID:23208710; 1 more
- DET1: null, systematic mutation set, α-synuclein, nonessential gene that, when deleted, leads to extreme sensitivity to low levels of α-syn that would PMID:28131822
- RTK1: null, homozygous diploid, systematic mutation set, MUC7 12-mer, a derivative of a human cationic antimicrobial  PMID:23208710
- PAT1: null, classical genetics, increased proteotoxicity in the null mutant of PAT1, a gene that encodes a regulator of p-body assem PMID:42187823
- RTT109: null, homozygous diploid, systematic mutation set, K. lactis zymocin; complete growth inhibition on exposure to 66% zymocin PMID:19503795
- CMK1: null, classical genetics, HD20Q; Huntingtin protein, exon1 containing 20 polyglutamine repeats PMID:14657499; null, systematic mutation set, HD53Q; Huntingtin protein, exon1 containing 53 polyglutamine repeats PMID:14657499
- TFB1: conditional, systematic mutation set, permissive temperature (22°C) | Aβ42, decreased resistance to the toxicity of Aβ42, a 42 AA aggregate prone proteolytic product of the hum PMID:32054832
- RAD51: null, classical genetics, Pichia acaciae killer toxin (PaT) PMID:17765020; null, homozygous diploid, systematic mutation set, K. lactis zymocin; complete growth inhibition on exposure to 66% zymocin PMID:19503795
- BUD9: overexpression, systematic mutation set, α-synuclein, overexpression enhances toxicity of α-syn PMID:28131822
- LCB1: null, heterozygous diploid, systematic mutation set, MUC7 12-mer, a derivative of a human cationic antimicrobial  PMID:23208710; null, heterozygous diploid, systematic mutation set, cathelicidin KR20, a derivative of a human cationic antimicr PMID:23208710; null, heterozygous diploid, systematic mutation set, histatin 12-mer, a derivative of a human cationic antimicrob PMID:23208710
- CIC1 (Cic1p): conditional, systematic mutation set, permissive temperature (22°C) | Aβ42, decreased resistance to the toxicity of Aβ42, a 42 AA aggregate prone proteolytic product of the hum PMID:32054832
- BUD19: null, systematic mutation set, Aβ42, decreased resistance to the toxicity of Aβ42, a 42 AA aggregate prone proteolytic product of the hum PMID:32054832
- MSC6: null, systematic mutation set, α-synuclein, nonessential gene that, when deleted, leads to extreme sensitivity to low levels of α-syn that would PMID:28131822
- SRT1: null, systematic mutation set, α-synuclein, nonessential gene that, when deleted, leads to extreme sensitivity to low levels of α-syn that would PMID:28131822
- HRP1: overexpression, systematic mutation set, TDP-43; human RNA-binding protein that forms inclusions and aggregates in ALS disease models PMID:24336168
- POP5: repressible, systematic mutation set, TDP-43; human RNA-binding protein that forms inclusions and aggregates in ALS disease models PMID:23104007
- GYP8: overexpression, systematic mutation set, α-synuclein, overexpression enhances toxicity of α-syn PMID:28131822
- CLB2: null, systematic mutation set, α-synuclein, nonessential gene that, when deleted, leads to extreme sensitivity to low levels of α-syn that would PMID:28131822
- MAG2: null, systematic mutation set, Aβ42, decreased resistance to the toxicity of Aβ42, a 42 AA aggregate prone proteolytic product of the hum PMID:32054832
- YGR130C: null, systematic mutation set, alpha-synuclein PMID:14657499
- IES1: conditional, systematic mutation set, permissive temperature (22°C) | Aβ42, decreased resistance to the toxicity of Aβ42, a 42 AA aggregate prone proteolytic product of the hum PMID:32054832; null, systematic mutation set, Aβ42, decreased resistance to the toxicity of Aβ42, a 42 AA aggregate prone proteolytic product of the hum PMID:32054832
- RPS28B: null, systematic mutation set, α-synuclein, nonessential gene that, when deleted, leads to extreme sensitivity to low levels of α-syn that would PMID:28131822
- GLO4: null, systematic mutation set, alpha-synuclein PMID:14657499
- MSM1: null, homozygous diploid, systematic mutation set, K. lactis zymocin; complete growth inhibition on exposure to 66% zymocin PMID:19503795
- ACO1: null, homozygous diploid, systematic mutation set, K. lactis zymocin; complete growth inhibition on exposure to 33% zymocin PMID:19503795
- SMM1: null, classical genetics, Aβ42, decreased resistance to the toxicity of Aβ42, a 42 AA aggregate prone proteolytic product of the hum PMID:32054832
- TRF5: null, homozygous diploid, systematic mutation set, MUC7 12-mer, a derivative of a human cationic antimicrobial  PMID:23208710
- GPI13: conditional, systematic mutation set, permissive temperature (22°C) | Aβ42, decreased resistance to the toxicity of Aβ42, a 42 AA aggregate prone proteolytic product of the hum PMID:32054832
- GTO1: null, systematic mutation set, alpha-synuclein PMID:14657499
- CBP6: null, classical genetics, TDP-43; human RNA-binding protein that forms inclusions and aggregates in ALS disease models PMID:23104007
- RPT4 (proteasome regulatory particle base subunit RPT4): conditional, systematic mutation set, permissive temperature (22°C) | Aβ42, decreased resistance to the toxicity of Aβ42, a 42 AA aggregate prone proteolytic product of the hum PMID:32054832
- VPS28: null, classical genetics, alpha-synuclein PMID:14657499; null, systematic mutation set, alpha-synuclein PMID:14657499; null, homozygous diploid, competitive growth, MUC7 12-mer RKSYKCLHKRCR; cationic antimicrobial peptide derived from human salivary mucin PMID:19596888; 4 more
- TPS1: null, homozygous diploid, systematic mutation set, K. lactis zymocin; partial growth inhibition on exposure to 66% zymocin; not inhibited by 33% zymoci PMID:19503795
- GRR1: null, homozygous diploid, systematic mutation set, K. lactis zymocin; complete growth inhibition on exposure to 33% zymocin PMID:19503795
- SRN2: null, systematic mutation set, α-synuclein, nonessential gene that, when deleted, leads to extreme sensitivity to low levels of α-syn that would PMID:28131822; null, systematic mutation set, Aβ42, decreased resistance to the toxicity of Aβ42, a 42 AA aggregate prone proteolytic product of the hum PMID:32054832
- PTK2 (protein kinase PTK2): null, systematic mutation set, alpha-synuclein PMID:14657499
- PUF3: null, systematic mutation set, Aβ42, decreased resistance to the toxicity of Aβ42, a 42 AA aggregate prone proteolytic product of the hum PMID:32054832
- MAK21: conditional, systematic mutation set, permissive temperature (22°C) | Aβ42, decreased resistance to the toxicity of Aβ42, a 42 AA aggregate prone proteolytic product of the hum PMID:32054832
- REG1: null, homozygous diploid, systematic mutation set, K. lactis zymocin; partial growth inhibition on exposure to 66% zymocin; not inhibited by 33% zymoci PMID:19503795
- YDL062W: null, systematic mutation set, α-synuclein, nonessential gene that, when deleted, leads to extreme sensitivity to low levels of α-syn that would PMID:28131822; null, systematic mutation set, Aβ42, decreased resistance to the toxicity of Aβ42, a 42 AA aggregate prone proteolytic product of the hum PMID:32054832
- NIT2: null, systematic mutation set, alpha-synuclein PMID:14657499
- KEX1 (serine-type carboxypeptidase): null, systematic mutation set, Aβ42, decreased resistance to the toxicity of Aβ42, a 42 AA aggregate prone proteolytic product of the hum PMID:32054832
- FUN26: null, systematic mutation set, alpha-synuclein PMID:14657499
- DCC1: null, homozygous diploid, systematic mutation set, K. lactis zymocin; complete growth inhibition on exposure to 33% zymocin PMID:19503795
- SAM37: null, homozygous diploid, systematic mutation set, K. lactis zymocin; complete growth inhibition on exposure to 33% zymocin PMID:19503795
- FAP1: null, homozygous diploid, systematic mutation set, MUC7 12-mer, a derivative of a human cationic antimicrobial  PMID:23208710
- YGL109W: null, systematic mutation set, alpha-synuclein PMID:14657499
- YGR201C (uncharacterized protein): null, systematic mutation set, alpha-synuclein PMID:14657499
- YDR455C: null, systematic mutation set, Aβ42, decreased resistance to the toxicity of Aβ42, a 42 AA aggregate prone proteolytic product of the hum PMID:32054832
- TOP3: null, homozygous diploid, systematic mutation set, K. lactis zymocin; complete growth inhibition on exposure to 33% zymocin PMID:19503795
- ZRT2: null, systematic mutation set, α-synuclein, nonessential gene that, when deleted, leads to extreme sensitivity to low levels of α-syn that would PMID:28131822
- ISW1: null, systematic mutation set, Aβ42, decreased resistance to the toxicity of Aβ42, a 42 AA aggregate prone proteolytic product of the hum PMID:32054832
- CPS1: null, classical genetics, HD20Q; Huntingtin protein, exon1 containing 20 polyglutamine repeats PMID:14657499; null, systematic mutation set, HD53Q; Huntingtin protein, exon1 containing 53 polyglutamine repeats PMID:14657499
- SWI4: null, homozygous diploid, systematic mutation set, MUC7 12-mer, a derivative of a human cationic antimicrobial  PMID:23208710; null, homozygous diploid, systematic mutation set, cathelicidin KR20, a derivative of a human cationic antimicr PMID:23208710; null, homozygous diploid, systematic mutation set, histatin 12-mer, a derivative of a human cationic antimicrob PMID:23208710
- FLC1: null, homozygous diploid, systematic mutation set, cathelicidin KR20, a derivative of a human cationic antimicr PMID:23208710
- CIT2: null, systematic mutation set, HD53Q; Huntingtin protein, exon1 containing 53 polyglutamine repeats PMID:14657499
- MDE1: null, systematic mutation set, Aβ42, decreased resistance to the toxicity of Aβ42, a 42 AA aggregate prone proteolytic product of the hum PMID:32054832
- MCH2: null, systematic mutation set, Aβ42, decreased resistance to the toxicity of Aβ42, a 42 AA aggregate prone proteolytic product of the hum PMID:32054832
- ABZ2: null, systematic mutation set, alpha-synuclein PMID:14657499
- PAP1: conditional, systematic mutation set, permissive temperature (22°C) | Aβ42, decreased resistance to the toxicity of Aβ42, a 42 AA aggregate prone proteolytic product of the hum PMID:32054832
- FAR10: null, homozygous diploid, systematic mutation set, MUC7 12-mer, a derivative of a human cationic antimicrobial  PMID:23208710; null, homozygous diploid, systematic mutation set, cathelicidin KR20, a derivative of a human cationic antimicr PMID:23208710; null, homozygous diploid, systematic mutation set, histatin 12-mer, a derivative of a human cationic antimicrob PMID:23208710
- VAC8: repressible, systematic mutation set, TDP-43; human RNA-binding protein that forms inclusions and aggregates in ALS disease models PMID:23104007
- YDL118W: null, systematic mutation set, alpha-synuclein PMID:14657499
- YOL050C: null, homozygous diploid, systematic mutation set, K. lactis zymocin; complete growth inhibition on exposure to 33% zymocin PMID:19503795
- GAB1: conditional, systematic mutation set, permissive temperature (22°C) | Aβ42, decreased resistance to the toxicity of Aβ42, a 42 AA aggregate prone proteolytic product of the hum PMID:32054832
- CMD1: conditional, systematic mutation set, permissive temperature (22°C) | Aβ42, decreased resistance to the toxicity of Aβ42, a 42 AA aggregate prone proteolytic product of the hum PMID:32054832
- CMP2: null, systematic mutation set, α-synuclein, nonessential gene that, when deleted, leads to extreme sensitivity to low levels of α-syn that would PMID:28131822
- ERO1: conditional, systematic mutation set, permissive temperature (22°C) | Aβ42, decreased resistance to the toxicity of Aβ42, a 42 AA aggregate prone proteolytic product of the hum PMID:32054832
- NSE1: null, homozygous diploid, systematic mutation set, histatin 12-mer, a derivative of a human cationic antimicrob PMID:23208710
- YAP3: null, homozygous diploid, competitive growth, MUC7 12-mer RKSYKCLHKRCR; cationic antimicrobial peptide derived from human salivary mucin PMID:19596888
- PET8: null, systematic mutation set, α-synuclein, nonessential gene that, when deleted, leads to extreme sensitivity to low levels of α-syn that would PMID:28131822
- RRF1: null, classical genetics, HD20Q; Huntingtin protein, exon1 containing 20 polyglutamine repeats PMID:14657499; null, systematic mutation set, HD53Q; Huntingtin protein, exon1 containing 53 polyglutamine repeats PMID:14657499
- YGR017W: null, systematic mutation set, α-synuclein, nonessential gene that, when deleted, leads to extreme sensitivity to low levels of α-syn that would PMID:28131822
- MIX17 (Mix17p): overexpression, systematic mutation set, α-synuclein, overexpression enhances toxicity of α-syn PMID:28131822
- HYR1: null, systematic mutation set, α-synuclein, nonessential gene that, when deleted, leads to extreme sensitivity to low levels of α-syn that would PMID:28131822
- RIM11: null, systematic mutation set, Aβ42, decreased resistance to the toxicity of Aβ42, a 42 AA aggregate prone proteolytic product of the hum PMID:32054832
- PKR1: null, homozygous diploid, systematic mutation set, K. lactis zymocin; complete growth inhibition on exposure to 66% zymocin PMID:19503795; null, systematic mutation set, α-synuclein, nonessential gene that, when deleted, leads to extreme sensitivity to low levels of α-syn that would PMID:28131822
- YPK9: null, systematic mutation set, α-synuclein, nonessential gene that, when deleted, leads to extreme sensitivity to low levels of α-syn that would PMID:28131822
- YHB1: null, classical genetics, HD53Q; Huntingtin protein, exon1 containing 53 polyglutamine repeats PMID:14657499; null, systematic mutation set, HD53Q; Huntingtin protein, exon1 containing 53 polyglutamine repeats PMID:14657499
- RGD1 (GTPase-activating protein RGD1): null, systematic mutation set, α-synuclein, nonessential gene that, when deleted, leads to extreme sensitivity to low levels of α-syn that would PMID:28131822
- SEC28: null, homozygous diploid, systematic mutation set, MUC7 12-mer, a derivative of a human cationic antimicrobial  PMID:23208710; null, systematic mutation set, Aβ42, decreased resistance to the toxicity of Aβ42, a 42 AA aggregate prone proteolytic product of the hum PMID:32054832
- UBX2: null, systematic mutation set, Aβ42, decreased resistance to the toxicity of Aβ42, a 42 AA aggregate prone proteolytic product of the hum PMID:32054832
- SAS3: null, classical genetics, HD20Q; Huntingtin protein, exon1 containing 20 polyglutamine repeats PMID:14657499; null, systematic mutation set, HD53Q; Huntingtin protein, exon1 containing 53 polyglutamine repeats PMID:14657499
- RBK1: null, homozygous diploid, competitive growth, MUC7 12-mer RKSYKCLHKRCR; cationic antimicrobial peptide derived from human salivary mucin PMID:19596888
- LST4: null, homozygous diploid, systematic mutation set, K. lactis zymocin; complete growth inhibition on exposure to 33% zymocin PMID:19503795; conditional, systematic mutation set, permissive temperature (22°C) | Aβ42, decreased resistance to the toxicity of Aβ42, a 42 AA aggregate prone proteolytic product of the hum PMID:32054832; null, systematic mutation set, Aβ42, decreased resistance to the toxicity of Aβ42, a 42 AA aggregate prone proteolytic product of the hum PMID:32054832
- INP52: null, homozygous diploid, systematic mutation set, lactoferricin amino acids 1-11, a derivative of a human cati PMID:23208710; null, systematic mutation set, Aβ42, decreased resistance to the toxicity of Aβ42, a 42 AA aggregate prone proteolytic product of the hum PMID:32054832
- RPA135: null, heterozygous diploid, systematic mutation set, MUC7 12-mer, a derivative of a human cationic antimicrobial  PMID:23208710
- RPN10: null, systematic mutation set, α-synuclein, nonessential gene that, when deleted, leads to extreme sensitivity to low levels of α-syn that would PMID:28131822
- MCM3: null, heterozygous diploid, systematic mutation set, cathelicidin KR20, a derivative of a human cationic antimicr PMID:23208710
- PEP5: null, homozygous diploid, systematic mutation set, histatin 12-mer, a derivative of a human cationic antimicrob PMID:23208710
- YML034C-A: null, systematic mutation set, Aβ42, decreased resistance to the toxicity of Aβ42, a 42 AA aggregate prone proteolytic product of the hum PMID:32054832
- YNR065C: null, systematic mutation set, Aβ42, decreased resistance to the toxicity of Aβ42, a 42 AA aggregate prone proteolytic product of the hum PMID:32054832
- ATG32: null, homozygous diploid, systematic mutation set, MUC7 12-mer, a derivative of a human cationic antimicrobial  PMID:23208710; null, homozygous diploid, systematic mutation set, cathelicidin KR20, a derivative of a human cationic antimicr PMID:23208710; null, homozygous diploid, systematic mutation set, histatin 12-mer, a derivative of a human cationic antimicrob PMID:23208710
- DPP1: null, systematic mutation set, alpha-synuclein PMID:14657499
- MEX67: conditional, systematic mutation set, permissive temperature (22°C) | Aβ42, decreased resistance to the toxicity of Aβ42, a 42 AA aggregate prone proteolytic product of the hum PMID:32054832
- ADH1: null, homozygous diploid, systematic mutation set, K. lactis zymocin; complete growth inhibition on exposure to 66% zymocin PMID:19503795
- TRM3: null, systematic mutation set, Aβ42, decreased resistance to the toxicity of Aβ42, a 42 AA aggregate prone proteolytic product of the hum PMID:32054832
- GPP1: null, homozygous diploid, systematic mutation set, MUC7 12-mer, a derivative of a human cationic antimicrobial  PMID:23208710; null, homozygous diploid, systematic mutation set, cathelicidin KR20, a derivative of a human cationic antimicr PMID:23208710; null, homozygous diploid, systematic mutation set, histatin 12-mer, a derivative of a human cationic antimicrob PMID:23208710; 1 more
- FYV4: null, homozygous diploid, systematic mutation set, K. lactis zymocin; complete growth inhibition on exposure to 33% zymocin PMID:19503795
- RRP8: null, homozygous diploid, systematic mutation set, MUC7 12-mer, a derivative of a human cationic antimicrobial  PMID:23208710
- GTR2: null, systematic mutation set, Aβ42, decreased resistance to the toxicity of Aβ42, a 42 AA aggregate prone proteolytic product of the hum PMID:32054832
- SLU7: null, heterozygous diploid, systematic mutation set, histatin 12-mer, a derivative of a human cationic antimicrob PMID:23208710
- ERV14: null, systematic mutation set, α-synuclein, nonessential gene that, when deleted, leads to extreme sensitivity to low levels of α-syn that would PMID:28131822
- COS111: null, classical genetics, HD20Q; Huntingtin protein, exon1 containing 20 polyglutamine repeats PMID:14657499; null, systematic mutation set, HD53Q; Huntingtin protein, exon1 containing 53 polyglutamine repeats PMID:14657499
- SFT1: conditional, systematic mutation set, permissive temperature (22°C) | Aβ42, decreased resistance to the toxicity of Aβ42, a 42 AA aggregate prone proteolytic product of the hum PMID:32054832
- TSA1: null, systematic mutation set, α-synuclein, nonessential gene that, when deleted, leads to extreme sensitivity to low levels of α-syn that would PMID:28131822
- EUG1: null, classical genetics, Aβ42, increased resistance to Aβ42 toxicity, measured as a decrease in the percentage of dead cells or cel PMID:35373908
- YLR374C: null, homozygous diploid, systematic mutation set, K. lactis zymocin; complete growth inhibition on exposure to 66% zymocin PMID:19503795
- DPB2: conditional, systematic mutation set, permissive temperature (22°C) | Aβ42, decreased resistance to the toxicity of Aβ42, a 42 AA aggregate prone proteolytic product of the hum PMID:32054832
- SGE1: overexpression, systematic mutation set, α-synuclein, overexpression enhances toxicity of α-syn PMID:28131822
- XRS2: null, homozygous diploid, systematic mutation set, K. lactis zymocin; complete growth inhibition on exposure to 66% zymocin PMID:19503795
- CHM7: null, systematic mutation set, Aβ42, decreased resistance to the toxicity of Aβ42, a 42 AA aggregate prone proteolytic product of the hum PMID:32054832
- APJ1: null, systematic mutation set, HD53Q; Huntingtin protein, exon1 containing 53 polyglutamine repeats PMID:14657499; null, homozygous diploid, systematic mutation set, MUC7 12-mer, a derivative of a human cationic antimicrobial  PMID:23208710; null, systematic mutation set, α-synuclein, nonessential gene that, when deleted, leads to extreme sensitivity to low levels of α-syn that would PMID:28131822; 1 more
- OCA1: null, homozygous diploid, systematic mutation set, cathelicidin KR20, a derivative of a human cationic antimicr PMID:23208710; null, homozygous diploid, systematic mutation set, lactoferricin amino acids 1-11, a derivative of a human cati PMID:23208710
- CWC22: conditional, systematic mutation set, permissive temperature (22°C) | Aβ42, decreased resistance to the toxicity of Aβ42, a 42 AA aggregate prone proteolytic product of the hum PMID:32054832
- EMC2: null, systematic mutation set, α-synuclein, nonessential gene that, when deleted, leads to extreme sensitivity to low levels of α-syn that would PMID:28131822
- RPN6: conditional, systematic mutation set, permissive temperature (22°C) | Aβ42, decreased resistance to the toxicity of Aβ42, a 42 AA aggregate prone proteolytic product of the hum PMID:32054832
- HMT1: null, systematic mutation set, α-synuclein, nonessential gene that, when deleted, leads to extreme sensitivity to low levels of α-syn that would PMID:28131822
- MCM7: conditional, systematic mutation set, permissive temperature (22°C) | Aβ42, decreased resistance to the toxicity of Aβ42, a 42 AA aggregate prone proteolytic product of the hum PMID:32054832
- VPS63: null, systematic mutation set, Aβ42, decreased resistance to the toxicity of Aβ42, a 42 AA aggregate prone proteolytic product of the hum PMID:32054832
- SPO22: null, homozygous diploid, systematic mutation set, cathelicidin KR20, a derivative of a human cationic antimicr PMID:23208710; null, homozygous diploid, systematic mutation set, histatin 12-mer, a derivative of a human cationic antimicrob PMID:23208710; null, homozygous diploid, systematic mutation set, lactoferricin amino acids 1-11, a derivative of a human cati PMID:23208710
- RPS20: null, heterozygous diploid, systematic mutation set, MUC7 12-mer, a derivative of a human cationic antimicrobial  PMID:23208710
- NCP1: null, heterozygous diploid, systematic mutation set, histatin 12-mer, a derivative of a human cationic antimicrob PMID:23208710
- PFK26 (6-phosphofructo-2-kinase): null, homozygous diploid, systematic mutation set, K. lactis zymocin; complete growth inhibition on exposure to 66% zymocin PMID:19503795
- CRT10: null, systematic mutation set, α-synuclein, nonessential gene that, when deleted, leads to extreme sensitivity to low levels of α-syn that would PMID:28131822
- HDA1: null, systematic mutation set, α-synuclein, nonessential gene that, when deleted, leads to extreme sensitivity to low levels of α-syn that would PMID:28131822; null, systematic mutation set, Aβ42, decreased resistance to the toxicity of Aβ42, a 42 AA aggregate prone proteolytic product of the hum PMID:32054832
- CTF8: conditional, systematic mutation set, permissive temperature (22°C) | Aβ42, decreased resistance to the toxicity of Aβ42, a 42 AA aggregate prone proteolytic product of the hum PMID:32054832
- YFR035C: null, systematic mutation set, alpha-synuclein PMID:14657499
- YPT6: null, systematic mutation set, α-synuclein, nonessential gene that, when deleted, leads to extreme sensitivity to low levels of α-syn that would PMID:28131822; null, systematic mutation set, Aβ42, decreased resistance to the toxicity of Aβ42, a 42 AA aggregate prone proteolytic product of the hum PMID:32054832
- BUB1: null, systematic mutation set, Aβ42, decreased resistance to the toxicity of Aβ42, a 42 AA aggregate prone proteolytic product of the hum PMID:32054832
- GOS1: null, homozygous diploid, systematic mutation set, cathelicidin KR20, a derivative of a human cationic antimicr PMID:23208710
- RUD3: null, homozygous diploid, systematic mutation set, lactoferricin amino acids 1-11, a derivative of a human cati PMID:23208710; null, systematic mutation set, α-synuclein, nonessential gene that, when deleted, leads to extreme sensitivity to low levels of α-syn that would PMID:28131822
